Set: Renal Hypertension
Species: Homo sapiens
Database: Harmonizome dataset DisGeNET Gene-Disease Associations
Link: https://www.disgenet.org/browser/0/1/0/C0020544
Set type: disease
Association: gene-disease associations curated from genetic association studies
Measurement: genetic association by data aggregation from genome-wide association and other genetic association studies

Genes (36):
MMP7, MYH9, CDKN1A, AGTR1, MMP9, REN, ANGPT1, HMOX1, AGT, AVP, KLK1, CYP2J2, NFE2L2, IL6, NPPA, TM7SF2, NPPB, ICAM1, VPS51, PKD2, TIMP4, SERPINC1, TRPV1, CRP, NOS2,
MMP2, TRPM6, ACE2, SLC12A1, EDN1, ANGPT2, TNF, NOS3, ACE, CYBB, TRPC6
